# subiculum, left

Organism: Homo sapiens
Source: Harmonizome dataset Allen Brain Atlas Adult Human Brain Tissue Gene Expression Profiles
Set type: tissue
Association: gene-tissue associations by differential expression of gene across tissues
Measurement: gene expression by microarray

High expression (640):
WNT10A, SLC35B4, TRPC1, C3orf52, CCN3, FN1, COL24A1, CLPSL1, GRB14, PDIA6, PTTG1, PTTG2, ARMC9, POU3F1, GFRA1, SMAP1, PTTG3P, TSHZ2, TTC9, CLPSL2, MAN1A1, SKAP1, AP3S1, VCPKMT, COL12A1,
EFR3A, GABRA3, VSTM1, FAM25A, CHL1, SKA3, POPDC3, MCOLN3, CDC5L, ODAD3, MAN1A2, FEZF2, GSKIP, EHF, GTF3A, FOXD4L4, TMEM200A, RUNX2, LONRF1, OLA1, ADAMTSL3, LOC100132304, USP46, ASNS, LIPC,
SAMD3, ECPAS, RARRES1, SH3RF1, CSRNP3, PTPRN2, EPHA7, AUNIP, APLF, CHRNA1, TMEM191C, EBF4, PEX5L, CASD1, PRKCI, MYLK4, GRIK1, AFAP1-AS1, MISO1, CLSPN, RFC5, KCNN2, SLC8A1, PCDHB2, CNTN5,
ASIC2, TMEM191A, KL, VXN, CCZ1B, ATR, CLMB, WDHD1, GRM8, ITGA4, CORO1C, PDS5B, OR2M4, TIPRL, PKP2, KLHDC7B, DYRK2, RFK, RASGRF1, KIAA1671, EPHA6, LMBRD2, ITGA8, DLG3, RTN4RL2,
PJA2, USP25, SEPHS2, CCNH, CALHM6, PTPRE, SRM, ATP5PD, SANBR, CDH8, CD52, VSTM2L, SNX13, PPM1E, TEK, BCAS4, TMT1B, PHF14, TRPC4, WASL, IBSP, MARK4, KPNA2, STIM2, SETD3,
MYO16, ATP6AP2, CEMIP2, HRK, FRY, CATSPERZ, STXBP5, COPS9, FARP1, TRADD, GPR160, MRPS27, GPR22, TNFRSF4, CHST8, CHST9, BHLHE40, GRIA3, TSNAX, MOB1B, BEX5, TSPAN16, ASIP, R3HDM4, ATL1,
DIRAS2, PCDH11Y, PPP2R5C, TBC1D8, PFN2, TNFRSF10B, GPD2, PLPPR4, ITFG1, GTF2H5, CRYGD, SULF2, TMEM244, HUNK, PRKCA, CCDC171, PRKCG, CAMSAP2, VWC2L, ARPC2, KSR2, MRPL3, OVCH1, HIGD2B, CLIC6,
ARHGAP20, PLK2, TOMM34, CCBE1, DDX10P2, NDC1, LDOC1, BBOF1, SNAP25, PARM1, CCDC34, NTSR1, MAP2, NSUN3, DDX41, CHP1, WIPF3, IQCJ, CDK14, CPE, PRICKLE1, RNF11, SLC3A1, ACTB, MANSC1,
YWHAZ, TG, PNO1, SPHKAP, RHEB, RAB2A, DPY19L1, MTMR1, ERLEC1, MRPL1, ARL15, TTC3, TOR1A, LRP11, FEV, PTER, DOCK4, CNTNAP5, CHMP1A, NRP1, XYLT1, SYNGAP1, LANCL2, LOC100128979, HBZ,
CNIH2, WNT16, LINC00937, POMZP3, PRKAG2, MXRA5, HTR1A, GDF10, TTC22, ANXA7, KCNB2, NCKAP1, CRYGA, VPS8, LRP12, TMOD2, BTC, NSF, NAP1L2, NOCT, TENM2, DYNLL1, FAM220A, NR3C2, PARP8,
RSPH4A, VPS50, TDRD5, SYNJ1, MAP2K4, TEDC1, GGTA1P, KCTD13, FGF13, GMIP, BCL11B, PPP2CA, DSCAML1, DCTN1-AS1, GMDS, RSPO3, MYL6B, ARPC5L, FAM25C, DNAJC28, CPZ, WASF1, SUSD4, CCDC169, RTF1,
RAB38, TOX, NOS1AP, MYCNOS, CAP1, TRIM2, EPCIP, CNTNAP3P2, SDHAF4, CELSR2, MOCS3, CYFIP2, FDX2, DOK6, UBE2B, ARF1, ALPK1, ATXN10, HOMER2, FAM149A, TTC23L, WDR86, SMPD3, CFL1, RHOT1,
NDST4, MAD2L1, DDX20, PCDH11X, GDI1, ZNF667, ADD2, MRPS17, MIA2, SUPT3H, EFCAB5, CENPW, ZNF184, FOSL2, SDAD1, PLAA, PDHA1, PREPL, NDUFA3, SPATS1, LINC00239, SCFD1, UTS2, BID, B4GALT6,
CCNC, ANKRD20A5P, CCDC112, ZNF391, AGPAT1, SUB1, WDR47, DDX4, ZBTB2, SERGEF, TRAPPC6B, PTPN9, CABP7, MOXD1, GRM5, CNTN4, GPR63, CEP83, TLK1, PLPPR3, SLC25A16, GRIA1, SEH1L, IL27RA, CNIH3,
BASP1, PFKP, ARMC1, SCN8A, ARL6, C1QL2, KIF9, METTL26, IGFBP3, KRT222, BRINP1, SEMA3D, GRIP1, KCNJ1, ATP6V1H, ACTR3B, CCNY, ZNF517, NR4A3, PAK1IP1, NDUFS5, LRRN2, LOC399815, LIMD2, RPP40,
WDR7, FBXO3, KCNAB1, JAZF1, IGFL4, PPAT, SLC1A1, SIPA1L3, YWHAB, BRI3BP, EPHA5, FAM204A, ZNF277, ATP6V1D, MYCL, ANKRD20A8P, CCZ1, RAB6D, GREM2, SOCS2, ANKRD20A9P, CNTNAP3, EPCAM, ANAPC1P1, CUL1,
SLC24A3, C1orf52, VAV1, NCOA7, SLC44A5, PACRGL, LMO7, TBC1D30, EFL1, RNF6, FAM174B, USP10, NEK10, HTR4, ANKS1B, DAW1, GSAP, PI15, ATRN, RIIAD1, TRPC6, C12orf42, RPP30, PTGER3, STX17-AS1,
HSPH1, CLVS1, ALKAL2, BTBD1, ENOX1, COG1, ATOH7, PGM2L1, NDFIP2, CCDC85B, RSAD2, ANKRD20A3P, BABAM2, CMAS, CHERP, SNAPC3, ZCWPW2, DCLK3, CPT1C, USP12, L3MBTL3, ASAP1, COP1, CPNE7, CMBL,
CTAGE11P, TRIM36, PPP3CB, AK5, DNM1L, ZC3H12B, POTEF, AKAP7, KCNQ2, LRP1B, ACTR3, PAQR9, YTHDC2, BBS7, ATP6V1E1, SEPTIN3, CEBPD, PRICKLE4, NOLC1, SEZ6L, TOGARAM1, CALM2, GRIA2, MSH3, NDUFAF7,
PIERCE1, MAP3K7, NOVA2, EFNA3, ESYT2, CARM1, NAA38, AIRIM, CDH11, SLC4A10, CHSY3, PGAM5, IPO11, PCSK2, VGLL3, NPTN, JAKMIP1, RALB, EIF4E3, CRACR2A, FBXO34, CEP41, TCERG1L, EIF2AK4, NELL2,
RYR2, CRYGN, CLPS, LOC100129291, ACTR3BP2, DNAL1, NAPG, NT5C3B, NAA30, SLC16A2, B3GALT1, ST6GALNAC5, CISD3, LDHA, ANKRD30BP2, GPRASP1, ZNF511, DCC, MARK1, PIK3CD, F12, BBLN, TLE1, DNAJC16, PRKD1,
ADGRL2, MLLT3, CCDC92, GRM7, SPA17, LRPAP1, HYCC1, MAPRE3, NTS, CHM, GHR, CHCHD6, TDRD9, KPNA4, CMTM1, SRD5A3, SNX32, LINC01547, MRPL55, KCNE3, ANOS1, CRYM, GPR176, CHD3, LOC729164,
RAP2B, HCN1, HNRNPH2, OSBPL8, BDKRB1, SNUPN, MET, RBBP5, ZRANB3, PLS1, ALDH8A1, GPRASP2, DAP, SATL1, NDUFAF4, YTHDF2, CEP19, RGS14, DNAJC11, FAM135B, PLPPR5, BCL11A, DIAPH2, ITGA9, CORO6,
PLPPR2, MINDY4, RALGPS2, ELMO1, WNT7B, CD86, ZC3H15, KIFBP, KPNA3, DMD, HSPA14, SORT1, LYRM9, RNF150, CAPZB, ATAD1, TCEAL1, DYRK3, USP46-DT, ANO3, EIF3CL, PLPP4, STRN4, PROSER2, YWHAH-AS1,
SEMA3E, UBLCP1, E2F3, ABRAXAS2, GNAQ, NEDD4L, LUC7L, EFHC2, MATR3, WFDC2, AGMAT, PVT1, MACROD2, NDFIP1, TRIM33, AP1AR, TIPE3, CLPTM1L, KCNIP4, MRPS35, MIR22HG, NUS1, EIF4G3, PCDHGC5, DYNC2LI1,
HTR3A, FJX1, CYP26A1, COG5, FOCAD, GRAMD2A, GRIN3A, MTOR, CMPK2, SLC17A8, ARGLU1, ELMOD1, DYNC1H1, VWA3A, ACTR2

Low expression (511):
TMEM218, STAT3, PGAM2, SMAD1, LCAT, APLNR, PCBP1-AS1, OGFOD3, SGPL1, REPIN1, CCDC9B, SMAD9, CYP20A1, ZNF275, TOB2, RAB32, ZNF562, FANCE, ZNF518A, ZDHHC2, RBP1, PCBD1, SPPL2A, ECI1, ARHGEF17,
C19orf18, GFAP, ASPRV1, KLHL20, MSI2, YIF1A, H2AZ2, ZC3H8, CPT2, HMGB2, TRIP6, STX18, DACH1, KHNYN, SPECC1L, ONECUT2, DYNLT1, RND2, TP53I3, MAU2, AAMDC, TMEM14C, SEC22C, SDSL, ANKHD1-EIF4EBP3,
RPL22L1, SLC6A19, MCC, SEC11A, BAZ2B, SZT2, DTYMK, SLC38A10, MFSD11, RAB4A, SNX29P2, S100B, LINC01205, RAP1A, TEX261, HAT1, SNRPG, PPFIA1, SUMF2, FAH, ANP32BP1, LIMA1, MYT1, C2orf68, HADHA,
DCBLD2, SPAG9, MXI1, PRPF38A, LOC649294, TSC22D4, IQCN, C8orf58, LINC00174, SNAPIN, IFIT1, CPQ, PRDX1, THAP6, SLC44A2, SCAMP4, TST, ANKRD35, NIPAL3, EEF1D, TCP11L2, MPDZ, H3P6, RCAN3, TBC1D2,
RPL10P1, PIGM, AQP1, PCBD2, NEK9, PHF19, ITFG2, GABRE, ZNF322P1, ARMCX6, ACY1, MYMK, TMEM35B, RGS6, COA4, BTBD7, BKGD, KLHL27, RPL10, RPL23AP82, CLIC1, ZNF620, SFR1, ARFIP1, CKLF,
TCEAL6, HMGN2, HMGN2P46, RPL13P5, SETD9, BLM, CD81, MSRB3, DDX17, DNMT3B, PDLIM3, SDHAF2, ABHD14B, ILK, LSM6, TET1, CD82, NT5C, TMEM184A, LOXL2, UNC5B, SELENOF, GINM1, HYI, NFIA,
PHF8, RPL10L, GASK1A, C1R, TSPAN33, PPP1R3B, DCAF16, H3-3A, MEIS1, PIGF, DTNBP1, YBEY, KLF11, CD44, NFATC3, GARRE1, CDK2AP1, BCL2L12, NINJ1, DIPK2A, CASC3, CHRM4, SFT2D1, PYROXD2, PRKAB2,
TIRAP, EHD2, ELF2, SLC22A13, PSD2, BAG1, KIZ, GPRC5B, DDX39A, ATPAF2, DENND2B, PHF10, CNPY4, MAP3K3, ZBED3, ZNF566, CYGB, MUTYH, CHST6, SLC9D1, KCTD9, CALD1, HMBOX1, TMTC2, GPR20,
H3-4, LOC100272217, ZNF611, PTK7, PDLIM2, HELQ, RPS3, RPL17, BCAR3, CDKN1B, PAG1, HOMEZ, TRIM66, MGP, BRD7, GPT, RDH5, ISOC2, SYT9, EZH1, SLC39A1, ADD3, KLHL24, H3C3, ZNF827,
PLCB4, PLA2G4C, HOMER3, PARP4, CYBC1, HPS5, KLF12, MIS12, UNC5C, GUSBP3, FNBP1, CAMK2N2, BRD7P3, RCBTB2, DUSP16, SERPINI2, SSPN, CUX1, PXN, CYTH1, SLC2A8, NOTCH4, ANP32B, OFD1, MAVS,
MAP4K5, FIMP1, CLN8, ADIPOR2, KRTAP12-2, ALAD, SELENOK, PMF1, DGLUCY, FANCC, ZNF550, TRPM3, GLIPR2, EIF3G, DHRS1, E2F6, EPB41, H3Y1, LSM2, HMGN2P15, FAM181B, PRDX4, CGRRF1, TCEAL3, SGCB,
H3C6, AGBL5, ALS2CL, RFC1, CUL4A, SLC12A4, ING3, TMED1, HM13, ECI2, SV2C, ACVR2B, RGS16, COL13A1, COX14, SPATS2L, TMEM14B, GATM, RFESD, KATNA1, CCDC174, CMTM6, IFIT2, SERPING1, NRN1L,
MKRN2, IBTK, IPO5P1, FPGS, RGN, PROX1, ZNF34, STX16, ABCD4, MAT2A, GABARAPL2, LRCH4, ALG10, TRMO, DENND2D, CDC26, ACOX2, CTNS, H3C15, PHYH, LOC124685, EIF1P3, MSANTD4, IPO13, MESD,
SLC2A4RG, P4HB, PLEKHH2, ZNF652, COMT, FSTL5, CBLN1, NSRP1, ACO1, RPS13, TTLL4, H3-3B, RTCB, WTAP, ECE2, CRYL1, GRHPR, RRM1, ELP6, ZFYVE26, DENND5A, TINF2, SPHAR, UBXN7, BCL2L11,
TMEM109, LOC729915, CUEDC1, RPSAP52, KAT2B, ELOF1, ZNF24, MGAT5, LOC440311, SCAMP3, TGDS, THNSL2, MYO9B, GOLGA2P11, ZSCAN16, GSTT1, NPLOC4, TRIM26, ANXA2P3, HSD17B8, CNIH1, SYPL1, PER3, RPL17P50, CEP44,
POFUT3, MICALL2, MORF4, MAMDC4, DHTKD1, MFGE8, DEK, EIF4B, CLCN2, LOC441124, PSKH1, SAP30, ELP1, POFUT4, NUP155, GANC, PRR20A, GATD1, TRPV1, COX15, KRTAP6-3, INPP5B, RPS10P7, AATF, GHDC,
RPS6KA5, VAMP3, OTULIN, H3-5, SLC15A4, RABGGTB, GRK5, ISLR, PLXNB1, GOLGA1, DNAH11, GCK, KLHL25, LRRC23, CCDC97, PCBP4, ELN, LOC390282, HSPB6, PSMB9, RBBP9, KCTD9P6, ATG4C, TJP2, C2orf92,
SLC12A9, DRAM2, MAPK4, RPSA, ARL6IP5, MOB3C, ST3GAL4, PRKX, WDR45B, PRPF6, PLEKHB1, KIAA1958, LMBRD1, RPSAP9, SEMA4C, OSGEPL1, IFNLR1, SF1, TRMT5, DVL3, DNALI1, STPG1, PEX11A, KIAA1328, POGK,
PTGDR, UBE2C, RPL28, RPSAP15, SMC3, CSKMT, TMX1, FAM222A, GGACT, PIGU, HSCB, STAG2, ZXDC, DPF3, VAMP5, PTPN21, GOLGA8IP, RBM7, SLC11A2, BAGE4, DDX19B, LEPROT, HLA-F-AS1, EBLN2, MEGF10,
KAT6A, ILDR1, CLN5, AGAP1, HOOK3, PGLS, RGS9, GPATCH8, MOB3B, CDK4, PPA1, MINDY1, GTF2IRD1, MTMR9LP, EEF1A1, TP53TG3, PPP1R13L, ITGAE, MALAT1, KIF1C, PRAC1, INSIG1, GCDH, TTLL9, TMT1A,
ZNF618, GRIA4, POM121L9P, STAG3L1, ABTB2, CDK2AP2, NEMF, SPIB, CRABP1, TTLL3, ALG5
